Gene set: mitogen-activated protein kinase kinase binding
Species: Homo sapiens
Database: Harmonizome dataset GO Molecular Function Annotations 2025
Description: Interacting selectively and non-covalently with a mitogen-activated protein kinase kinase, any protein that can phosphorylate a MAP kinase. (Gene Ontology, GO_0031434)
Link: http://amigo.geneontology.org/amigo/term/GO:0031434
Set type: molecular function
Association: gene-molecular function associations from curated gene annotations
Measurement: association by literature curation

Genes (7):
PDZD2 ACE TRIB2 DAB2IP TRIB3 TAOK2 TRIB1
